Relations of Homo sapiens PRB1 in curated interaction databases, through Pathway Commons

PRB1 interacts with AQP6 (BioGRID) [PMID 32296183]; ARL13B (BioGRID) [PMID 32296183]; ASPH (BioGRID) [PMID 32296183]; FAM209A (BioGRID) [PMID 32296183]; GPX8 (BioGRID) [PMID 32296183]; GTF2B (BioGRID) [PMID 26186194, 28514442, 33961781]; LEUTX (BioGRID) [PMID 32296183]; RHOU (BioGRID) [PMID 26598620]; RIC3 (BioGRID) [PMID 32296183]; SGTB (BioGRID) [PMID 32296183]; SLC35C2 (BioGRID) [PMID 32296183]; SLC7A14 (BioGRID) [PMID 32296183]; TAC3 (BioGRID) [PMID 32296183]; TMEM237 (BioGRID) [PMID 32296183]; TMEM80 (BioGRID) [PMID 32296183]; TMX2 (BioGRID) [PMID 32296183]; TOP1 (BioGRID) [PMID 12549820]; UBQLN1 (BioGRID) [PMID 25416956, 32296183].